# Juvenile gout

Organism: Homo sapiens
Source: Enrichr library Rare Diseases AutoRIF ARCHS4 Predictions
Set type: genes associated with a disease
Resource: https://amp.pharm.mssm.edu/geneshot/

Genes (200):
NFKBIE, SERPINB2, IL27, TJP2, CLCF1, DPP7, RASL11A, AC013444.1, TNF, CYS1, TNIP1, TICAM1, SLC4A2, SLC22A6, CSRNP1, NEURL3, NFKB1, GRINA, SPSB1, CCR5, SOCS3, EHD4, CD40, CH507-9B2.1, NAT8,
HELZ2, IL4I1, KCNJ16, IL1B, SLC34A1, ABCC1, SLC2A6, DUSP5, INF2, ABTB2, SNX9, SBNO2, TMBIM1, TRAF1, LAMP1, ZC3H12A, DRAM1, CLUH, TNFRSF1B, FTL, SDF4, MSC, CTSL, SLC43A3, SOCS1,
SGPP2, PPIF, SLAMF1, MAFK, FTH1, PKHD1, CXCL2, TNS3, DUSP2, SLC22A8, CD68, OSGIN1, PFKFB3, CD274, UMOD, AQP2, CTSA, CLCNKA, EPOP, IL15RA, TMEM51, CTSZ, CEBPB, PTPN1, ARHGAP31,
TPRA1, AKT1S1, NPC2, GRAMD1A, GRN, TRIM25, BCL3, NIPAL4, NFKB2, FNIP2, ZDHHC5, IRAK2, RNH1, CHMP4B, CTSB, APH1A, PDXK, MMP9, CCL3L3, RAB7B, RNF19B, CAPG, ATP13A3, MGAT1, SQSTM1,
PIM3, TNFRSF14, CCL2, IL10, SIRPA, KCNJ1, INSIG1, CLCNKB, MAFG, IL1A, KMO, UBE2Z, ADORA2A, STAT5A, TNFAIP2, PPARD, PLAUR, METRNL, PLEKHM2, CTSD, DHX58, CCRL2, TOM1, IFNGR2, ATP1A1,
PTGS2, CD83, TNIP3, NINJ1, GPR132, FURIN, BCAP31, TMEM72, MAN2B1, RAB35, PML, CXCL16, SLC12A1, TNFAIP3, SHB, RAB20, ICAM1, NUCB1, IL6, TRIP10, PAX8, GAA, SRC, SDC4, ADRM1,
SQOR, CXCL8, GADD45B, EHD1, NECTIN2, CREG1, ELL, CDH16, SLC15A3, NFE2L2, DOT1L, SLC22A12, ABHD12, KCNN4, ABCD1, RAB5C, AMPD3, GPR84, TSPAN33, OLR1, MMP19, CAPNS1, EGF, IL1RN, MST1L,
SLAMF7, CCL3, TNFSF9, CXCL3, CLCN7, NAGLU, CLPTM1, ACOD1, PPP1R15A, SRXN1, ARID5A, SPHK1, SOD2, USP12, LILRB4, RELB, MAPKAPK2, OASL, OGFR, IER3, MAP2K3, LACTB, COXFA4L3, B4GALT5, SLC43A2
